GO term: negative regulation of positive thymic T cell selection
Species: Rattus norvegicus
Database: Gene Ontology annotations
Description: Any process that stops, prevents or reduces the frequency, rate or extent of positive thymic T cell selection.
Identifier: GO:1902233
Synonyms: down regulation of positive thymic T cell selection; down regulation of positive thymic T lymphocyte selection; down regulation of positive thymic T-cell selection; down regulation of positive thymic T-lymphocyte selection; down-regulation of positive thymic T cell selection; down-regulation of positive thymic T lymphocyte selection
Parent terms: is a negative regulation of T cell differentiation in thymus; is a regulation of positive thymic T cell selection
Regulates: negatively regulates positive thymic T cell selection
Aspect: biological process
Evidence codes: ISO sequence orthology; ISS sequence or structural similarity

Genes annotated directly (1):
- Ptpn2 (protein tyrosine phosphatase, non-receptor type 2): involved in, ISS; ISO
